Disease: nasal type extranodal NK/T-cell lymphoma
Species: Caenorhabditis elegans
Database: Alliance of Genome Resources disease annotations
Description: A mature T-cell and NK-cell lymphoma that is characterized by an often angiocentric and angiodestructive cellular infiltrate composed of EBV positive NK/T cells.
Identifier: DOID:0080797
Synonyms: extranodal NK-T-cell lymphoma; Extranodal NK T Cell Lymphoma, Nasal; Extranodal NK T Cell Lymphoma, Nasal and Nasal Type; Extranodal NK-T-Cell Lymphomas
Parent terms: is a mature T-cell and NK-cell lymphoma; is a T-cell non-Hodgkin lymphoma; is a nasal cavity cancer
Evidence codes: IEA electronic annotation

Associated genes (16):
- pgp-8 (P-GlycoProtein related): marker via orthology, IEA based on ABCB1 (Hsa)
- pgp-4 (P-GlycoProtein related): marker via orthology, IEA based on ABCB1 (Hsa)
- pgp-9 (P-GlycoProtein related): marker via orthology, IEA based on ABCB1 (Hsa)
- pgp-3 (Multidrug resistance protein pgp-3): marker via orthology, IEA based on ABCB1 (Hsa)
- gpx-4 (Glutathione peroxidase): marker via orthology, IEA based on GPX3 (Hsa)
- pgp-7 (P-GlycoProtein related): marker via orthology, IEA based on ABCB1 (Hsa)
- sta-1 (Signal transducer and activator of transcription 1): marker via orthology, IEA based on STAT3 (Hsa)
- gpx-3 (Glutathione peroxidase 3): marker via orthology, IEA based on GPX3 (Hsa)
- pgp-14 (P-glycoprotein 14): marker via orthology, IEA based on ABCB1 (Hsa)
- pgp-2 (ABC-type xenobiotic transporter): marker via orthology, IEA based on ABCB1 (Hsa)
- blmp-1 (B lymphocyte-induced maturation protein 1 homolog): marker via orthology, IEA based on PRDM1 (Hsa)
- pgp-5 (P-GlycoProtein related): marker via orthology, IEA based on ABCB1 (Hsa)
- pgp-6 (P-GlycoProtein related): marker via orthology, IEA based on ABCB1 (Hsa)
- gpx-5 (Glutathione peroxidase): marker via orthology, IEA based on GPX3 (Hsa)
- pgp-1 (Multidrug resistance protein pgp-1): marker via orthology, IEA based on ABCB1 (Hsa)
- pgp-12 (P-GlycoProtein related): marker via orthology, IEA based on ABCB1 (Hsa)
